Organism: Caenorhabditis elegans
Source: Alliance of Genome Resources curated wild-type expression (part 7 of 18)
Further genes annotated only to more specific terms: 1231

Genes expressed here, continued:
- natc-1: (adult Ce, in situ reporter) PMID:25330323; (Nematoda Life Stage, in situ reporter) PMID:25330323; 1 more
- spr-2: (Nematoda Life Stage, in situ reporter) PMID:11114162; (L3 larva Ce, in situ reporter) PMID:11114162; 1 more
- rpl-5: (L1 larva Ce, in situ reporter) PMID:11997343; (L4 larva Ce, in situ reporter) PMID:11997343; 6 more
- tbc-8: (adult Ce, in situ reporter) PMID:15338614; (Nematoda Life Stage, in situ reporter) PMID:22654674; 1 more
- rpt-5: (adult Ce, in situ reporter) PMID:15338614; (Nematoda Life Stage, in situ reporter) PMID:37767001; 1 more
- hgap-2: (adult Ce, in situ reporter) PMID:15338614; (adult Ce, in situ reporter) PMID:11997343; 5 more
- K06H7.7: (adult Ce, in situ reporter) PMID:15338614; (larva Ce, in situ reporter) PMID:15338614
- C35D10.12: (adult Ce, in situ reporter) PMID:15338614; (larva Ce, in situ reporter) PMID:15338614
- cul-4: (L1 larva Ce, RNA in situ) PMID:12815436; (embryo Ce, RNA in situ) PMID:12815436; 6 more
- hadb-1: (larva Ce, in situ reporter) PMID:15338614; (adult Ce, in situ reporter) PMID:15338614
- maa-1: (Nematoda Life Stage, in situ reporter) PMID:16870706
- hsp-6: (L4 larva Ce, in situ reporter) PMID:15280428; (adult Ce, in situ reporter) PMID:15338614; 7 more
- fcd-2: (Nematoda Life Stage, immunohistochemistry) PMID:20075016
- map-2: (larva Ce, in situ reporter) PMID:15338614; (adult Ce, in situ reporter) PMID:15338614
- atl-1: (Nematoda Life Stage, immunohistochemistry) PMID:16964178; (adult Ce, RNA in situ) PMID:11016841; 1 more
- nas-7 (Zinc metalloproteinase nas-7): (larva Ce, in situ reporter) PMID:15338614; (adult Ce, in situ reporter) PMID:15338614; 2 more
- pgp-1: (Nematoda Life Stage, immunohistochemistry) PMID:7743993; (L2 larva Ce, in situ reporter) PMID:8096815; 6 more
- nspg-6: (adult Ce, in situ reporter) PMID:15338614; (larva Ce, in situ reporter) PMID:15338614
- math-42 (MATH domain-containing protein): (L3 larva Ce, in situ reporter) PMID:11997343; (embryo Ce, in situ reporter) PMID:11997343; 4 more
- mir-49: (L1 larva Ce, northern) PMID:12672692; (L3 larva Ce, RT-PCR) PMID:23599497; 8 more
- lonp-1: (larva Ce, in situ reporter) PMID:15338614; (adult Ce, in situ reporter) PMID:15338614
- col-120: (Nematoda Life Stage, in situ reporter) PMID:38177158
- chk-2: (adult Ce, northern) PMID:11158318; (L2 larva Ce, RT-PCR) PMID:11086161; 5 more
- nanp-1: (larva Ce, in situ reporter) PMID:17612406; (embryo Ce, in situ reporter) PMID:17612406
- msp-53: (Nematoda Life Stage, immunohistochemistry) PMID:15975936
- rom-1: (larva Ce, in situ reporter) PMID:15338614; (adult Ce, in situ reporter) PMID:15338614
- F38A1.8: (larva Ce, in situ reporter) PMID:15338614; (adult Ce, in situ reporter) PMID:15338614
- odd-2: (L2 larva Ce, in situ reporter) PMID:14648222; (adult Ce, in situ reporter) PMID:14648222; 4 more
- igcm-1 (B-cell receptor CD22-like): (adult Ce, in situ reporter) PMID:15338614; (larva Ce, in situ reporter) PMID:15338614; 1 more
- lin-39: (adult Ce, in situ reporter) PMID:15338614; (adult Ce, in situ reporter) PMID:16412617; 34 more
- dpy-31: (L3 larva Ce, in situ reporter) PMID:15579684; (L2 larva Ce, in situ reporter) PMID:15579684; 5 more
- zfp-2 (Zinc finger protein zfp-2): (adult Ce, in situ reporter) PMID:17244357; (L1 larva Ce, in situ reporter) PMID:17244357; 4 more
- col-99: (Nematoda Life Stage, in situ reporter) PMID:29550247
- simr-1: (Nematoda Life Stage, expression assay) PMID:32338603; (Nematoda Life Stage, expression assay) PMID:33644707; 1 more
- nhr-18: (embryo Ce, in situ reporter) PMID:17244357; (adult Ce, in situ reporter) PMID:17244357; 4 more
- sup-46: (Nematoda Life Stage, in situ reporter) PMID:28716093
- tpa-1: (adult Ce, in situ reporter) PMID:15338614; (larva Ce, in situ reporter) PMID:15338614
- R02E12.4: (larva Ce, in situ reporter) PMID:15338614; (adult Ce, in situ reporter) PMID:15338614
- klp-12: (embryo Ce, RNA in situ)
- Y11D7A.8: (L3 larva Ce, in situ reporter) PMID:11997343; (L2 larva Ce, in situ reporter) PMID:11997343; 3 more
- cic-1: (adult Ce, in situ reporter) PMID:23458898; (enclosing embryo Ce, in situ reporter) PMID:23458898; 4 more
- hlh-2 (Helix-loop-helix protein hlh-2): (L2 larva Ce, immunohistochemistry) PMID:9187144; (L3 larva Ce, in situ reporter) PMID:21784067; 10 more
- rsp-8: (adult Ce, in situ reporter) PMID:15338614; (larva Ce, in situ reporter) PMID:15338614
- scl-2: (adult Ce, in situ reporter) PMID:22348077; (L3 larva Ce, in situ reporter) PMID:22348077; 4 more
- F26G5.1: (adult Ce, RNA in situ) PMID:16854972
- timp-1: (Nematoda Life Stage, in situ reporter) PMID:30992386
- fli-1: (Nematoda Life Stage, in situ reporter) PMID:17720906; (elongating embryo Ce, in situ reporter) PMID:17720906; 15 more
- lev-1: (Nematoda Life Stage, in situ reporter) PMID:16466809; (Nematoda Life Stage, in situ reporter) PMID:15990870
- metl-13: (fully-elongated embryo Ce, in situ reporter) PMID:15449707; (enclosing embryo Ce, in situ reporter) PMID:15449707; 7 more
- F44B9.2 (uncharacterized protein): (L2 larva Ce, in situ reporter) PMID:11997343; (L3 larva Ce, in situ reporter) PMID:11997343; 6 more
- mep-1: (larva Ce, in situ reporter) PMID:15338614; (L3 larva Ce, in situ reporter) PMID:17244357; 22 more
- dpy-27 (Chromosome condensation protein dpy-27): (Nematoda Life Stage, in situ reporter) PMID:22901814; (Nematoda Life Stage, immunohistochemistry) PMID:19119011; 4 more
- gck-2 (Mitogen-activated protein kinase kinase kinase kinase): (adult Ce, in situ reporter) PMID:15338614; (larva Ce, in situ reporter) PMID:15338614
- gpd-1: (L2 larva Ce, northern) PMID:2716055; (L4 larva Ce, northern) PMID:2716055; 4 more
- T01C3.3: (adult Ce, RNA in situ) PMID:16854972
- gly-16: (fully-elongated embryo Ce, in situ reporter) PMID:11744632; (L1 larva Ce, in situ reporter) PMID:11744632
- rec-8: (Nematoda Life Stage, immunohistochemistry) PMID:11390355; (Nematoda Life Stage, immunohistochemistry) PMID:15063172
- M176.4: (Nematoda Life Stage, in situ reporter) PMID:21611156; (adult Ce, in situ reporter) PMID:15338614; 3 more
- lmtr-2: (larva Ce, in situ reporter) PMID:15338614; (adult Ce, in situ reporter) PMID:15338614; 1 more
- slfl-3 (Schlafen-like protein 3): (Nematoda Life Stage, in situ reporter) PMID:21611156
- srab-6: (adult Ce, in situ reporter) PMID:15338614; (larva Ce, in situ reporter) PMID:15338614
- ogdh-1: (adult Ce, in situ reporter) PMID:11997343; (adult Ce, in situ reporter) PMID:15338614; 6 more
- mir-232: (fully-elongated embryo Ce, in situ reporter) PMID:18981266; (L1 larva Ce, northern) PMID:12672692; 16 more
- hmt-1: (Nematoda Life Stage, in situ reporter) PMID:20886084; (Nematoda Life Stage, in situ reporter) PMID:31053883; 3 more
- pxf-1: (Nematoda Life Stage, expression assay) PMID:36311020; (embryo Ce, in situ reporter) PMID:15525675; 10 more
- T21H3.1: (adult Ce, in situ reporter) PMID:15338614; (larva Ce, in situ reporter) PMID:15338614
- cdkl-1: (Nematoda Life Stage, in situ reporter) PMID:29420175; (Nematoda Life Stage, in situ reporter) PMID:26982032
- srxa-6: (larva Ce, in situ reporter) PMID:15338614; (adult Ce, in situ reporter) PMID:15338614
- stau-1: (L1 larva Ce, RT-PCR) PMID:23195953; (adult Ce, in situ reporter) PMID:15338614; 6 more
- gdi-1: (Nematoda Life Stage, in situ reporter) PMID:27457958; (Nematoda Life Stage, in situ reporter) PMID:26765257
- fkh-9 (Forkhead transcription factor fkh-9): (L2 larva Ce, in situ reporter) PMID:12568714; (L2 larva Ce, in situ reporter) PMID:23586691; 16 more
- nonu-1: (adult Ce, in situ reporter) PMID:15338614; (larva Ce, in situ reporter) PMID:15338614
- C17H12.2 (Mab-21 domain-containing protein): (adult Ce, RNA in situ) PMID:16854972
- nhr-74: (all stages Ce, in situ reporter) PMID:10545240
- npp-8: (Nematoda Life Stage, in situ reporter) PMID:20335358
- mir-65: (adult Ce, northern) PMID:12672692; (L1 larva Ce, northern) PMID:12672692; 4 more
- cey-1: (embryo Ce, in situ reporter) PMID:21611156; (embryo Ce, RNA in situ) PMID:7607073; 3 more
- cdkr-3: (L2 larva Ce, in situ reporter) PMID:17244357; (L3 larva Ce, in situ reporter) PMID:17244357; 4 more
- R10H10.4: (Nematoda Life Stage, in situ reporter) PMID:16049479
- trx-2: (Nematoda Life Stage, in situ reporter) PMID:22220943
- gly-2: (1.5-fold embryo Ce, in situ reporter) PMID:11937505; (3-fold embryo Ce, in situ reporter) PMID:11937505; 8 more
- sna-1: (Nematoda Life Stage, expression assay) PMID:35736244
- mir-67 (pre-microRNA mir-67): (adult Ce, northern) PMID:12672692; (L1 larva Ce, northern) PMID:12672692; 10 more
- acox-3: (Nematoda Life Stage, in situ reporter) PMID:29863473
- tceb-3: (adult Ce, in situ reporter) PMID:15338614; (larva Ce, in situ reporter) PMID:15338614
- glb-4: (L2 larva Ce, RT-PCR) PMID:17916248; (dauer larva Ce, RT-PCR) PMID:17916248; 5 more
- cyp-35A2: (larva Ce, in situ reporter) PMID:11697852; (larva Ce, in situ reporter) PMID:20929438; 2 more
- sre-30: (larva Ce, in situ reporter) PMID:15338614; (adult Ce, in situ reporter) PMID:15338614
- gld-3: (Nematoda Life Stage, immunohistochemistry) PMID:12431376; (adult hermaphrodite Ce, immunohistochemistry) PMID:12431376; 3 more
- ztf-25: (L3 larva Ce, in situ reporter) PMID:17244357; (L2 larva Ce, in situ reporter) PMID:17244357; 5 more
- nhr-136: (L2 larva Ce, RT-PCR) PMID:20460175; (adult Ce, RT-PCR) PMID:20460175; 4 more
- toca-1 (Transducer of Cdc42-dependent actin assembly protein 1 homolog): (Nematoda Life Stage, in situ reporter) PMID:25775511; (Nematoda Life Stage, expression assay) PMID:28787593; 2 more
- cdc-48.3: (Nematoda Life Stage, in situ reporter) PMID:18854144
- zfh-2: (L3 larva Ce, in situ reporter) PMID:17244357; (adult Ce, in situ reporter) PMID:17244357; 4 more
- T21C12.4: (embryo Ce, in situ reporter) PMID:11997343
- mir-269: (L4 larva Ce, in situ reporter) PMID:18981266; (adult Ce, RT-PCR) PMID:23599497; 6 more
- Y32H12A.1: (adult Ce, in situ reporter) PMID:15338614; (larva Ce, in situ reporter) PMID:15338614
- hrg-1: (L2 larva Ce, in situ reporter) PMID:18418376; (L2 larva Ce, in situ reporter) PMID:20938051; 14 more
- dsc-1: (Nematoda Life Stage, in situ reporter) PMID:16236771; (L1 larva Ce, in situ reporter) PMID:17244357; 6 more
- mig-17: (Nematoda Life Stage, immunohistochemistry) PMID:17491590; (L1 larva Ce, in situ reporter) PMID:17848203; 8 more
- cmd-1: (Nematoda Life Stage, in situ reporter) PMID:17716666
- exc-5: (L1 larva Ce, in situ reporter) PMID:11751687; (1.5-fold embryo Ce, in situ reporter) PMID:11751687; 14 more
- nhx-1: (L1 larva Ce, in situ reporter) PMID:12021279; (Nematoda Life Stage, in situ reporter) PMID:12021279; 1 more
- mir-43: (L3 larva Ce, in situ reporter) PMID:18794350; (L2 larva Ce, in situ reporter) PMID:18794350; 16 more
- glb-8: (adult Ce, RT-PCR) PMID:17916248; (dauer larva Ce, RT-PCR) PMID:17916248; 5 more
- tbb-2: (L1 larva Ce, RNA in situ) PMID:16854972; (adult Ce, RNA in situ) PMID:16854972; 16 more
- dpf-4: (embryo Ce, in situ reporter) PMID:11997343; (embryo Ce, in situ reporter) PMID:21611156; 1 more
- slc-9B.1: (L4 larva Ce, in situ reporter) PMID:11997343; (embryo Ce, in situ reporter) PMID:11997343; 4 more
- daf-36: (L3 larva Ce, in situ reporter) PMID:16563875; (L4 larva Ce, in situ reporter) PMID:16563875; 5 more
- hnd-1: (L2 larva Ce, in situ reporter) PMID:17244357; (larva Ce, in situ reporter) PMID:15338614; 8 more
- spe-15: (Nematoda Life Stage, expression assay) PMID:30990821
- F44D12.11: (Nematoda Life Stage, immunohistochemistry) PMID:15975936
- mbl-1: (Nematoda Life Stage, expression assay) PMID:38134228; (L2 larva Ce, in situ reporter) PMID:19021294; 12 more
- rps-21: (larva Ce, in situ reporter) PMID:15338614; (adult Ce, in situ reporter) PMID:15338614
- ppm-2: (Nematoda Life Stage, in situ reporter) PMID:23481208
- spg-7 (AFG3-like protein spg-7): (adult Ce, RNA in situ) PMID:16854972
- ZC204.12: (adult Ce, in situ reporter) PMID:16777607; (L4 larva Ce, in situ reporter) PMID:16777607; 4 more
- wrt-10: (L3 larva Ce, RNA in situ) PMID:15987632; (embryo Ce, in situ reporter) PMID:17076889; 7 more
- gst-44: (Nematoda Life Stage, in situ reporter) PMID:14684823
- unc-14 (RUN domain-containing protein): (Nematoda Life Stage, in situ reporter) PMID:16887826; (Nematoda Life Stage, in situ reporter) PMID:9242488; 1 more
- sea-1: (embryo Ce, immunohistochemistry) PMID:16139225; (Nematoda Life Stage, immunohistochemistry) PMID:16139225; 1 more
- rpt-2: (larva Ce, in situ reporter) PMID:15338614; (adult Ce, in situ reporter) PMID:15338614
- mlt-3: (Nematoda Life Stage, expression assay) PMID:27799278
- ftn-1: (L2 larva Ce, in situ reporter) PMID:18024960; (adult Ce, in situ reporter) PMID:23533643; 5 more
- Y41C4A.9: (larva Ce, in situ reporter) PMID:15338614; (adult Ce, in situ reporter) PMID:15338614
- syd-1: (Nematoda Life Stage, in situ reporter) PMID:12379863; (Nematoda Life Stage, in situ reporter) PMID:17115039; 8 more
- nfm-1: (Nematoda Life Stage, in situ reporter) PMID:15177034; (Nematoda Life Stage, in situ reporter) PMID:31358532; 12 more
- cpna-1: (Nematoda Life Stage, immunohistochemistry) PMID:23283987
- T20D3.6: (Nematoda Life Stage, in situ reporter) PMID:21611156
- F11F1.1: (adult Ce, in situ reporter) PMID:15338614
- inx-11: (Nematoda Life Stage, in situ reporter) PMID:24130800; (larva Ce, in situ reporter) PMID:19621339; 4 more
- ufc-1: (L4 larva Ce, in situ reporter) PMID:7581455; (L2 larva Ce, in situ reporter) PMID:7581455; 6 more
- cnd-1: (Nematoda Life Stage, in situ reporter) PMID:22901814; (Nematoda Life Stage, in situ reporter) PMID:10976055; 1 more
- nmy-2: (4-cell embryo Ce, in situ reporter) PMID:29963981; (Nematoda Life Stage, expression assay) PMID:26923492; 12 more
- ags-3: (adult Ce, in situ reporter) PMID:15338614; (adult Ce, in situ reporter) PMID:21832186; 1 more
- unc-1: (L2 larva Ce, in situ reporter) PMID:10581275; (Nematoda Life Stage, in situ reporter) PMID:17658257; 8 more
- zif-1: (Nematoda Life Stage, in situ reporter) PMID:20826530
- cls-3: (L2 larva Ce, in situ reporter) PMID:7581455; (adult Ce, in situ reporter) PMID:7581455; 3 more
- bca-2: (dauer larva Ce, RT-PCR) PMID:19816790; (L1 larva Ce, RT-PCR) PMID:19816790; 4 more
- ant-1.3: (adult Ce, in situ reporter) PMID:18498090; (fully-elongated embryo Ce, in situ reporter) PMID:18498090; 5 more
- nhr-52: (adult Ce, in situ reporter) PMID:17244357; (L1 larva Ce, in situ reporter) PMID:17244357; 4 more
- cht-3: (adult Ce, in situ reporter) PMID:11997343
- clh-4: (L4 larva Ce, in situ reporter) PMID:10567397; (L2 larva Ce, in situ reporter) PMID:10567397; 3 more
- nhr-114: (Nematoda Life Stage, RNA in situ) PMID:23499532; (Nematoda Life Stage, in situ reporter) PMID:18629017
- lin-11: (L3 larva Ce, in situ reporter) PMID:17244357; (L3 larva Ce, in situ reporter) PMID:11546744; 22 more
- nhr-258 (Nuclear Hormone Receptor family): (L3 larva Ce, in situ reporter) PMID:17244357; (L1 larva Ce, in situ reporter) PMID:17244357; 4 more
- pyk-1: (adult Ce, in situ reporter) PMID:15338614; (larva Ce, in situ reporter) PMID:15338614
- F47F2.1: (Nematoda Life Stage, in situ reporter) PMID:21611156
- sdhd-1 (Putative succinate dehydrogenase): (adult Ce, in situ reporter) PMID:15338614; (larva Ce, in situ reporter) PMID:15338614
- nas-4: (L1 larva Ce, in situ reporter) PMID:17244357; (L1 larva Ce, in situ reporter) PMID:14653817; 9 more
- aly-2: (Nematoda Life Stage, in situ reporter) PMID:22901814; (Nematoda Life Stage, in situ reporter) PMID:30146163
- cng-3 (Cyclic nucleotide-binding domain-containing protein): (2-fold embryo Ce, in situ reporter) PMID:15530424; (3-fold embryo Ce, in situ reporter) PMID:15530424; 7 more
- hif-1: (all stages Ce, in situ reporter) PMID:11427734
- anmt-1: (larva Ce, in situ reporter) PMID:15338614; (larva Ce, in situ reporter) PMID:21611156; 3 more
- unc-130: (Nematoda Life Stage, immunohistochemistry) PMID:11018015; (adult Ce, in situ reporter) PMID:11018016; 8 more
- isw-1: (Nematoda Life Stage, in situ reporter) PMID:22901814; (L3 larva Ce, immunohistochemistry) PMID:16774993; 7 more
- lars-2: (adult Ce, in situ reporter) PMID:12447374; (adult Ce, in situ reporter) PMID:11997343; 11 more
- gld-2: (adult Ce, immunohistochemistry) PMID:12239571; (Nematoda Life Stage, immunohistochemistry) PMID:12239571; 6 more
- glna-2: (larva Ce, in situ reporter) PMID:15338614; (adult Ce, in situ reporter) PMID:15338614
- tag-244 (CUB_2 domain-containing protein;IgGFc_binding domain-containing protein;uncharacterized protein): (adult Ce, in situ reporter) PMID:15338614; (larva Ce, in situ reporter) PMID:15338614
- C05C10.3: (larva Ce, in situ reporter) PMID:15338614; (adult Ce, in situ reporter) PMID:15338614
- fkb-6: (adult Ce, in situ reporter) PMID:15338614; (adult Ce, in situ reporter) PMID:17610845; 10 more
- pals-17: (Nematoda Life Stage, in situ reporter) PMID:37463170
- suro-1: (adult Ce, in situ reporter) PMID:21094156; (L4 larva Ce, in situ reporter) PMID:21094156; 6 more
- cdd-2: (adult Ce, RT-PCR) PMID:12071843; (embryo Ce, in situ reporter) PMID:12071843; 8 more
- flp-13: (L1 larva Ce, in situ reporter) PMID:15723795; (Nematoda Life Stage, immunohistochemistry) PMID:12657671; 4 more
- vps-52: (adult Ce, in situ reporter) PMID:15338614; (Nematoda Life Stage, in situ reporter) PMID:21613545; 3 more
- kup-1: (embryo Ce, in situ reporter) PMID:20226079
- chc-1: (Nematoda Life Stage, expression assay) PMID:32069276; (Nematoda Life Stage, in situ reporter) PMID:23696751; 3 more
- evl-20: (Nematoda Life Stage, immunohistochemistry) PMID:12015966; (L4 larva Ce, in situ reporter) PMID:12015966; 6 more
- sahd-1: (larva Ce, in situ reporter) PMID:15338614; (adult Ce, in situ reporter) PMID:15338614
- dmd-8: (L3 larva Ce, in situ reporter) PMID:11997343; (L4 larva Ce, in situ reporter) PMID:11997343; 3 more
- mce-1: (L2 larva Ce, in situ reporter) PMID:15752362; (L3 larva Ce, in situ reporter) PMID:15752362; 4 more
- F44E7.4: (adult Ce, RNA in situ) PMID:16854972
- ftn-2: (L2 larva Ce, in situ reporter) PMID:18024960; (adult Ce, in situ reporter) PMID:18024960; 6 more
- mdh-1: (dauer larva Ce, in situ reporter) PMID:27090086
- xpa-1 (XPA C-terminal domain-containing protein): (Nematoda Life Stage, in situ reporter) PMID:18053776; (embryo Ce, northern) PMID:12243352
- haf-2: (adult Ce, in situ reporter) PMID:15338614; (adult Ce, in situ reporter) PMID:15522294; 2 more
- ceh-20: (L4 larva Ce, in situ reporter) PMID:17084835; (L4 larva Ce, in situ reporter) PMID:17244357; 10 more
- lfi-1: (Nematoda Life Stage, immunohistochemistry) PMID:15138888
- affl-2: (Nematoda Life Stage, in situ reporter) PMID:32518061
- eif-3.E: (larva Ce, in situ reporter) PMID:15338614; (adult Ce, in situ reporter) PMID:15338614
- msp-60: (Nematoda Life Stage, immunohistochemistry) PMID:15975936
- mtm-1: (Nematoda Life Stage, in situ reporter) PMID:21490059; (L2 larva Ce, in situ reporter) PMID:21490059; 12 more
- ttc-37: (adult Ce, in situ reporter) PMID:15338614; (larva Ce, in situ reporter) PMID:15338614
- pfd-6: (Nematoda Life Stage, in situ reporter) PMID:30478249
- apx-1: (L2d larva Ce, in situ reporter) PMID:23341633; (Nematoda Life Stage, immunohistochemistry) PMID:8674418; 11 more
- str-158 (Serpentine receptor class r-10): (larva Ce, in situ reporter) PMID:15338614; (adult Ce, in situ reporter) PMID:15338614
- daam-1: (larva Ce, in situ reporter) PMID:15338614; (adult Ce, in situ reporter) PMID:15338614
- mir-55: (fully-elongated embryo Ce, in situ reporter) PMID:19235721; (L4 larva Ce, RT-PCR) PMID:23599497; 25 more
- pcrg-1: (Nematoda Life Stage, in situ reporter) PMID:27193298
- inft-2: (Nematoda Life Stage, in situ reporter) PMID:27697907
- slo-1: (Nematoda Life Stage, in situ reporter) PMID:26771544; (Nematoda Life Stage, in situ reporter) PMID:25907097; 3 more
- glb-13: (all stages Ce, in situ reporter) PMID:23508993
- cyp-37A1: (larva Ce, in situ reporter) PMID:15338614; (Nematoda Life Stage, in situ reporter) PMID:28760992; 1 more
- dao-4: (Nematoda Life Stage, in situ reporter) PMID:24569038; (L4 larva Ce, RT-PCR) PMID:24569038; 2 more
- mre-11: (Nematoda Life Stage, expression assay) PMID:29472245; (Nematoda Life Stage, immunohistochemistry) PMID:18267094
- lep-5: (Nematoda Life Stage, RNA in situ) PMID:30956008; (larva Ce, RT-PCR) PMID:30956008
- pgl-2 (P granule abnormality protein 2): (L4 larva Ce, immunohistochemistry) PMID:15238518; (Nematoda Life Stage, immunohistochemistry) PMID:15238518; 4 more
- T14B1.1: (L3 larva Ce, RNA in situ) PMID:7581456; (adult Ce, RNA in situ) PMID:7581456; 7 more
- F54D5.4: (dauer larva Ce, RT-PCR) PMID:15826643; (L4 larva Ce, RT-PCR) PMID:15826643
- nhr-148: (L1 larva Ce, in situ reporter) PMID:17244357; (L2 larva Ce, in situ reporter) PMID:17244357; 6 more
- pud-2.1: (Nematoda Life Stage, in situ reporter) PMID:23799143; (larva Ce, in situ reporter) PMID:23799143; 2 more
- ina-1: (elongating embryo Ce, in situ reporter) PMID:9247263; (Nematoda Life Stage, in situ reporter) PMID:27629720; 15 more
- lpin-1: (adult Ce, in situ reporter) PMID:15338614; (Nematoda Life Stage, immunohistochemistry) PMID:19494125; 2 more
- odr-8: (Nematoda Life Stage, in situ reporter) PMID:24603482; (adult Ce, in situ reporter) PMID:15338614; 1 more
- mir-74: (L1 larva Ce, northern) PMID:12672692; (adult Ce, RT-PCR) PMID:23599497; 10 more
- paa-1: (Nematoda Life Stage, immunohistochemistry) PMID:29949401; (Nematoda Life Stage, immunohistochemistry) PMID:23336080; 2 more
- gpn-1: (comma embryo Ce, in situ reporter) PMID:17076889; (L1 larva Ce, in situ reporter) PMID:17076889; 10 more
- arg-1: (L3 larva Ce, in situ reporter) PMID:19564624; (L1 larva Ce, in situ reporter) PMID:19564624; 3 more
- prel-1: (larva Ce, in situ reporter) PMID:15338614; (adult Ce, in situ reporter) PMID:15338614
- tcl-2: (embryo Ce, in situ reporter) PMID:11997343; (Nematoda Life Stage, in situ reporter) PMID:12679102
- gtr-1: (1.5-fold embryo Ce, in situ reporter) PMID:23554491; (2-fold embryo Ce, in situ reporter) PMID:23554491; 5 more
- mir-64: (L3 larva Ce, northern) PMID:12672692; (L2 larva Ce, northern) PMID:12672692; 4 more
- F38B6.4: (L4 larva Ce, in situ reporter) PMID:11997343; (L3 larva Ce, in situ reporter) PMID:11997343; 2 more
- hecd-1: (embryo Ce, immunohistochemistry) PMID:35298637; (Nematoda Life Stage, immunohistochemistry) PMID:35298637
- syd-9: (Nematoda Life Stage, in situ reporter) PMID:16803962; (Nematoda Life Stage, immunohistochemistry) PMID:16803962
- clk-1: (L1 larva Ce, western) PMID:14517217; (Nematoda Life Stage, in situ reporter) PMID:25961505; 5 more
- tmem-231: (L2 larva Ce, in situ reporter) PMID:21740898; (L1 larva Ce, in situ reporter) PMID:21740898; 5 more
- hmg-11: (Nematoda Life Stage, in situ reporter) PMID:22901814; (adult Ce, in situ reporter) PMID:15338614; 1 more
- ser-5: (adult Ce, in situ reporter) PMID:15338614; (larva Ce, in situ reporter) PMID:15338614
- klp-7: (Nematoda Life Stage, in situ reporter) PMID:22901814; (Nematoda Life Stage, immunohistochemistry) PMID:26370499; 2 more
- srx-110: (larva Ce, in situ reporter) PMID:15338614; (adult Ce, in situ reporter) PMID:15338614
- stdh-1: (larva Ce, in situ reporter) PMID:15338614; (adult Ce, in situ reporter) PMID:15338614
- C47B2.2: (Nematoda Life Stage, in situ reporter) PMID:21611156
- srsx-30: (larva Ce, in situ reporter) PMID:15338614; (adult Ce, in situ reporter) PMID:15338614
- grl-3: (larva Ce, in situ reporter) PMID:15338614; (adult Ce, in situ reporter) PMID:15338614
- sul-3: (larva Ce, in situ reporter) PMID:15338614; (adult Ce, in situ reporter) PMID:15338614
- hrde-2: (Nematoda Life Stage, in situ reporter) PMID:28533440; (Nematoda Life Stage, expression assay) PMID:32348780
- K10B3.1: (larva Ce, in situ reporter) PMID:15338614; (adult Ce, in situ reporter) PMID:15338614
- nhr-270: (Nematoda Life Stage, in situ reporter) PMID:22901814
- odd-1: (L1 larva Ce, in situ reporter) PMID:14648222; (L1 larva Ce, in situ reporter) PMID:17244357; 9 more
- dyc-1: (Nematoda Life Stage, immunohistochemistry) PMID:18094057; (Nematoda Life Stage, in situ reporter) PMID:18094057
- M88.3: (larva Ce, in situ reporter) PMID:15338614; (adult Ce, in situ reporter) PMID:15338614
- zig-7 (Zwei Ig domain protein zig-7): (postembryonic Ce, in situ reporter) PMID:11809975; (L2 larva Ce, in situ reporter) PMID:17848203; 6 more
- npr-5: (Nematoda Life Stage, in situ reporter) PMID:35239681; (L2 larva Ce, in situ reporter) PMID:19356718; 4 more
- tin-44: (larva Ce, in situ reporter) PMID:15338614; (adult Ce, in situ reporter) PMID:15338614
- nhr-20: (larva Ce, in situ reporter) PMID:15338614; (adult Ce, in situ reporter) PMID:15338614; 1 more
- hex-2: (L2 larva Ce, in situ reporter) PMID:17636254; (embryo Ce, in situ reporter) PMID:17636254; 4 more
- ergo-1: (Nematoda Life Stage, expression assay) PMID:36790166
- haf-7: (larva Ce, in situ reporter) PMID:15338614; (adult Ce, in situ reporter) PMID:15338614
- rap-2: (adult Ce, in situ reporter) PMID:15338614; (larva Ce, in situ reporter) PMID:15338614
- act-3: (larva Ce, in situ reporter) PMID:15338614; (adult Ce, in situ reporter) PMID:15338614
- stl-1: (Nematoda Life Stage, in situ reporter) PMID:24385935
- dock-11: (larva Ce, in situ reporter) PMID:15338614; (adult Ce, in situ reporter) PMID:15338614
- ppm-1.A: (adult Ce, in situ reporter) PMID:15338614; (larva Ce, in situ reporter) PMID:15338614; 1 more
- srab-21: (larva Ce, in situ reporter) PMID:15338614
- inx-22: (Nematoda Life Stage, immunohistochemistry) PMID:19502483; (Nematoda Life Stage, immunohistochemistry) PMID:25195067; 1 more
- kin-32: (L1 larva Ce, in situ reporter) PMID:18297732; (L1 larva Ce, in situ reporter) PMID:11997343; 13 more
- bre-3: (L4 larva Ce, in situ reporter) PMID:7581455; (larva Ce, in situ reporter) PMID:7581455; 6 more
- rme-2: (adult Ce, RNA in situ) PMID:16854972; (Nematoda Life Stage, immunohistochemistry) PMID:11457923; 7 more
- hrpk-1: (Nematoda Life Stage, expression assay) PMID:31584932
- sol-1 (Suppressor of lurcher protein 1): (Nematoda Life Stage, in situ reporter) PMID:14749834
- F57C9.4: (L2 larva Ce, in situ reporter) PMID:11997343; (L4 larva Ce, in situ reporter) PMID:11997343; 4 more
- tag-243: (larva Ce, in situ reporter) PMID:15338614; (adult Ce, in situ reporter) PMID:15338614
- atg-16.1: (Nematoda Life Stage, in situ reporter) PMID:24185444; (larva Ce, in situ reporter) PMID:15338614; 1 more
- tig-2: (embryo Ce, in situ reporter) PMID:17612406; (larva Ce, in situ reporter) PMID:17612406
- ndua-5: (larva Ce, in situ reporter) PMID:15338614; (adult Ce, in situ reporter) PMID:15338614
- mksr-2: (Nematoda Life Stage, in situ reporter) PMID:19208769; (Nematoda Life Stage, in situ reporter) PMID:21422230
- rfc-2: (adult Ce, in situ reporter) PMID:15338614; (larva Ce, in situ reporter) PMID:15338614
- cla-1: (Nematoda Life Stage, expression assay) PMID:37053235; (Nematoda Life Stage, expression assay) PMID:29160205
- flp-9: (Nematoda Life Stage, immunohistochemistry) PMID:12657671; (larva Ce, RT-PCR) PMID:9685599; 1 more
- W03F9.2: (Nematoda Life Stage, in situ reporter) PMID:22901814
- F36D3.4: (adult Ce, RNA in situ) PMID:16854972
- F16B12.6: (Nematoda Life Stage, in situ reporter) PMID:22901814
- vab-10: (Nematoda Life Stage, expression assay) PMID:34242576; (Nematoda Life Stage, expression assay) PMID:32975517; 4 more
- hinf-1: (adult Ce, in situ reporter) PMID:15338614; (larva Ce, in situ reporter) PMID:15338614
- pix-1: (Nematoda Life Stage, in situ reporter) PMID:24732978; (elongating embryo Ce, in situ reporter) PMID:24732978; 2 more
- fdgt-1: (larva Ce, in situ reporter) PMID:23826391; (Nematoda Life Stage, in situ reporter) PMID:23826391; 2 more
- srg-5: (adult Ce, in situ reporter) PMID:15338614; (larva Ce, in situ reporter) PMID:15338614
- kat-1: (L4 larva Ce, RNA in situ) PMID:11330061; (L4 larva Ce, northern) PMID:11330061; 13 more
- hpo-10: (L4 larva Ce, in situ reporter) PMID:11997343; (L1 larva Ce, in situ reporter) PMID:11997343; 4 more
- atx-2: (Nematoda Life Stage, in situ reporter) PMID:27559134; (1-cell embryo Ce, immunohistochemistry) PMID:27689799; 7 more
- sup-36: (Nematoda Life Stage, in situ reporter) PMID:24214340
- pacs-1: (Nematoda Life Stage, in situ reporter) PMID:16049479
- glc-3: (larva Ce, in situ reporter) PMID:15338614; (adult Ce, in situ reporter) PMID:15338614; 1 more
- sap-49: (postembryonic Ce, in situ reporter) PMID:9875223; (all stages Ce, northern) PMID:9163526
- sru-17: (adult Ce, in situ reporter) PMID:15338614; (larva Ce, in situ reporter) PMID:15338614
- hrpa-1: (Nematoda Life Stage, in situ reporter) PMID:15122256; (Nematoda Life Stage, immunohistochemistry) PMID:15122256
- oef-1: (Nematoda Life Stage, in situ reporter) PMID:22901814; (Nematoda Life Stage, in situ reporter) PMID:29167199; 1 more
- oig-8: (Nematoda Life Stage, in situ reporter) PMID:28578929
- F22F7.7: (Nematoda Life Stage, in situ reporter) PMID:21611156
- mrpl-16: (adult Ce, in situ reporter) PMID:15338614; (larva Ce, in situ reporter) PMID:15338614
- daf-3: (Nematoda Life Stage, in situ reporter) PMID:9334330; (all stages Ce, in situ reporter) PMID:9334330
- D1054.1 (PNPLA domain-containing protein): (adult Ce, in situ reporter) PMID:15338614
- ift-81: (adult Ce, in situ reporter) PMID:15338614; (larva Ce, in situ reporter) PMID:15338614; 1 more
- efhd-1: (larva Ce, in situ reporter) PMID:15338614; (adult Ce, in situ reporter) PMID:15338614
- acr-15: (larva Ce, in situ reporter) PMID:17612406
- hmit-1.1: (adult hermaphrodite Ce, in situ reporter) PMID:21679696; (Nematoda Life Stage, in situ reporter) PMID:21679696

Structure: C. elegans anatomical entity
An anatomical entity of the nematode Caenorhabditis elegans.
Identifier: WBbt:0000100
Child terms with annotated genes: Cell (4923); Functional system (5725); Anatomy (5205); Nucleus (8)
